# macrophage migration inhibitory factor receptor complex (GO:0035692)

Organism: Homo sapiens
Source: miEAA, GO Annotations indirect mature

microRNAs (70):
hsa-miR-1-3p, hsa-miR-218-5p, hsa-miR-199a-3p, hsa-miR-6785-5p, hsa-miR-379-5p, hsa-miR-708-5p, hsa-miR-7106-5p, hsa-miR-3132, hsa-miR-3121-5p, hsa-miR-16-5p, hsa-miR-4793-5p, hsa-miR-6754-5p, hsa-miR-6756-3p, hsa-miR-4776-3p, hsa-miR-216a-5p, hsa-miR-4728-5p, hsa-miR-4802-3p, hsa-miR-5196-3p, hsa-miR-942-3p, hsa-miR-143-3p, hsa-miR-130b-5p, hsa-miR-664b-3p, hsa-miR-4441, hsa-miR-1321, hsa-miR-520a-3p,
hsa-miR-8085, hsa-miR-320a-3p, hsa-miR-211-5p, hsa-miR-744-5p, hsa-miR-3127-3p, hsa-miR-330-3p, hsa-miR-149-3p, hsa-miR-6826-3p, hsa-miR-6866-3p, hsa-miR-30a-5p, hsa-miR-145-5p, hsa-miR-4739, hsa-miR-373-3p, hsa-miR-6883-5p, hsa-miR-188-5p, hsa-miR-579-3p, hsa-miR-520c-3p, hsa-miR-4753-3p, hsa-miR-6832-3p, hsa-miR-197-5p, hsa-miR-552-5p, hsa-miR-6731-5p, hsa-miR-4756-5p, hsa-miR-3175, hsa-miR-4270,
hsa-miR-6716-5p, hsa-miR-302d-5p, hsa-miR-192-3p, hsa-miR-328-5p, hsa-miR-204-5p, hsa-miR-3667-3p, hsa-miR-15b-5p, hsa-miR-34a-5p, hsa-miR-4642, hsa-miR-6734-3p, hsa-miR-608, hsa-miR-3529-5p, hsa-miR-125b-5p, hsa-miR-5696, hsa-miR-4524b-3p, hsa-miR-328-3p, hsa-miR-765, hsa-miR-6755-5p, hsa-miR-302b-5p, hsa-miR-199a-5p
